Organism: Homo sapiens
Source: Rat Genome Database disease ontology annotations
Evidence codes: EXP inferred from experiment; IAGP association of genotype and phenotype; ISS sequence or structural similarity

Genes annotated directly (3):
- PIK3CA (phosphatidylinositol-4,5-bisphosphate 3-kinase catalytic subunit alpha): IAGP from ClinVar PMID:15016963
- GAA (alpha glucosidase): EXP from CTD PMID:11328962; IAGP from ClinVar; IAGP from ClinVar PMID:10189220; 238 more
- TNNT2 (troponin T2, cardiac type): EXP from CTD PMID:26787432

Disease: glycogen storage disease II
A glycogen storage disease characterized by cardiomyopathy and muscular hypotonia are the cardinal features.
Identifier: DOID:2752
Synonyms: acid alpha-glucosidase deficiency; acid maltase deficiencies; acid maltase deficiency; acid maltase deficiency disease; Adult Glycogen Storage Disease Type II; alpha-1,4-glucosidase deficiencies
Parent terms: is a autosomal recessive disease; is a glycogen storage disease; is a Lysosomal Storage Diseases, Nervous System
Child terms with annotated genes: Cardiac Form of Generalized Glycogenosis (1); Pompe disease, late-onset (1); Pompe disease, infantile-onset (1)
